# got1

Organism: Homo sapiens
Source: Harmonizome dataset GeneRIF Biological Term Annotations
Set type: biological term
Association: gene-biological term associations from literature-supported statements describing functions of genes
Measurement: association by literature curation

glutamic-oxaloacetic transaminase 1, soluble. Glutamic-oxaloacetic transaminase is a pyridoxal phosphate-dependent enzyme which exists in cytoplasmic and mitochondrial forms, GOT1 and GOT2, respectively. GOT plays a role in amino acid metabolism and the urea and tricarboxylic acid cycles. The two enzymes are homodimeric and show close homology. [provided by RefSeq, Jul 2008] (NCBI Entrez Gene Database, 2805)

Genes (4):
- GOT1 (glutamic-oxaloacetic transaminase 1)
- GOT2 (glutamic-oxaloacetic transaminase 2)
- GPT (glutamic--pyruvic transaminase)
- PLTP (phospholipid transfer protein)
